Organism: Homo sapiens
Source: ChEA3 tissue library, hematopoietic
Content: genes co-expressed with the factor in samples of this tissue

Co-expressed genes (300):
RPL37P21, GARIN3P1, NMNAT1P2, RP11-483E23.5, CTC-394G3.1, TOMM20P3, DEFB136, MREGP1, TRAV7, RP11-214J9.1, RP11-313I2.10, KRTAP4-9, WFDC6, OR1AA1P, SRD5A1P1, ANO3, RPS26P49, RP11-265D19.7, OR7E102P, AP000445.2, FLYWCH1P1, OR6C2, C2orf69P2, RP11-369K17.2, PRAMEF35P,
MAT2B, AMTN, SLC15A1, RP11-537H15.4, RP11-647P12.2, RP11-85D18.1, OR1E1, PTH, RBMY3AP, RP13-177J6.4, RPL12P41, RP11-529A4.10, ZNF736P4Y, SHF, RP11-757C15.4, RBMY1F, RP11-291O7.1, SKP1P3, RP11-411B10.5, DEFB107B, FDCSP, DEFB107A, TRIM43, RP11-1082I11.2, OR3A3,
GAB2, OR7E25P, PTP4A1P1, RP11-446H18.1, RP11-123G9.1, NCOA4, RP11-267J23.4, RP5-981L23.2, DAW1, ZNF767P, PCED1CP, CFAP298, USP9YP4, RP11-702F3.2, FTLP19, CRYZP2, KRT18P28, OFD1P18Y, LRAT, RP11-255A11.4, IZUMO2, CTD-2315A10.1, OR4C11, RP11-546B8.6, OR6C3,
MARK2P11, DMRTB1, RTKN2, NUDT19P3, AC007677.2, CST13P, SLC25A3P1, SMAGP, RP11-163O19.11, RP6-166C19.14, IAPP, VSTM2B, TJP1, RP11-40B20.1, RP11-385M4.3, ADIPOQ, RP11-744O11.2, RP11-113K21.3, ANKRD20A3P, RGSL1, OR5BH1P, OR2S2, ZFR2, ASPA, AC098826.5,
KRT18P25, PSPN, RP11-484L7.2, SMIM23, LSM3P2, GSTA5, AC007322.1, NKPD1, SECISBP2L, AC009474.1, CCL16, OR1G1, SLIT3, MTCL2, SOX1, FEZ1, ANKRD20A8P, SGCE, HIGD1AP18, OR10Y1P, RFC3P1, BP-2189O9.2, TRIP4, LRRTM4, TRAPPC3L,
ZC3H18, RPL13AP17, RP11-510P12.1, OR1B1, RP5-1063M23.3, RP11-166J5.1, OR2A12, AHCYP4, AC005042.2, STAP1, TPK1, CTB-10G5.1, TAF9BP2, CYB5R2, ANKRD20A17P, PPIAP32, DCDC2B, MRM3, SHROOM4, PRAMEF20, ZNF621, CLCN5, ATP5F1AP10, RP11-586D19.1, ASB4,
KRT89P, SPNS1, RP11-124D2.7, AC005041.11, AC079112.1, ANKRD42, PRAMEF30P, ANKRD18DP, ARIH2P1, UBTFL1, U91328.2, FGFR2, MIOX, RPUSD3, FGF2, SLC25A1P1, RP11-33O4.2, ERBB2, ACTP1, SEPTIN14, GEMIN6, HNRNPA1P40, ELAVL2, RBM22P3, CCDC60,
NHERF2, MGRN1, CTNNA2, RP11-467J12.4, CENPUP2, RP11-762H8.2, RASGRF2, INMT, H2BW1, CACTIN, AMER3, KCNH6, SLC9A4, SCO1, ZBTB38, COL6A4P1, BIRC6, DGKK, ZSWIM1, SHBG, CLRN1, FAM169BP, ZNF566, CCSER1, OR51N1P,
WIPI1, AC027612.4, MIPOL1, RPL19P18, CMC2, CTD-2132H18.3, GDPGP1, SERAC1, DISP2, FNTA, FDXACB1, FBXW10, MTRFR, MTND4P29, MRPL15P1, NAMPTP1, CYLC2, GPATCH2L, RP3-378P9.2, CCDC116, PGGT1BP2, FBXO36P1, SERTAD4BP, RMDN1, ADAM21P1,
CTCFL, AC008686.1, CT47A12, RP11-415D17.1, RP11-1H8.4, CCDC90B, ST8SIA5, RP4-809F18.1, TMEM41A, SEMA5B, SMCO3, PCOTH, RP11-536C10.3, PANX3, PCDHGA6, AC073069.2, AK9, MTND2P12, GPR33, OR5M14P, C4BPB, MROH2A, KLF2P2, ENDOD1, ZC3H12D,
SCD5, RP11-710M11.1, HUNK, KIAA2012, KRT15, LL22NC03-22A12.9, SMG9, RP11-356O22.4, LCN12, TAB3, POTEI, CYB5AP4, NEK2P4, NQO1, MAGEB4, RP4-796I17.5, HIBCH, GSTA2, TMPRSS6, PLS1, CTD-2026D23.1, FDX1P2, RP11-432M8.15, WHAMMP2, RP11-480D4.4,
RP11-492M19.3, RP11-146F11.3, SLFN12, CLIP1, MAP3K15, CAMK2N2, KIAA1614, ARL10, PLA1A, ZNF486, AP003068.18, CFAP107, OR6C64P, OR4C16, TMEM45B, AC006335.2, CYP2B6, RP11-474G23.1, HSD17B2, HSD17B1, SPTLC3, PXYLP1, C19orf47, C15orf40, AC010904.1

Transcription factor: PAX1 (paired box 1)
